Disease: neuroaxonal dystrophy
Species: Xenopus laevis
Database: Alliance of Genome Resources disease annotations
Description: A nonspecific term referring both to the pathologic finding of swelling of distal portions of axons in the brain and to disorders which feature this finding. Neuroaxonal dystrophy is seen in various genetic diseases, vitamin deficiencies, and aging. Infantile neuroaxonal dystrophy is an autosomal recessive disease characterized by arrested psychomotor development at 6 months to 2 years of age, ataxia, brain stem dysfunction, and quadriparesis. Juvenile and adult forms also occur. Pathologic findings include brain atrophy and widespread accumulation of axonal spheroids throughout the neuroaxis, peripheral nerves, and dental pulp. (From Davis & Robertson, Textbook of Neuropathology, 2nd ed, p927)
Identifier: DOID:2367
Synonyms: adult neuroaxonal dystrophy; juvenile neuroaxonal dystrophy; late infantile neuroaxonal dystrophy; neuroaxonal dystrophies
Parent terms: is a cerebral degeneration
Child terms with annotated genes: cerebral folate receptor alpha deficiency (1); TANGO2-related metabolic encephalopathy and arrythmias (1); neurodegeneration with brain iron accumulation (18); Schindler disease type 1 (2)
Evidence codes: IEA electronic annotation

Associated genes (4):
- naga.L (N-acetylgalactosaminidase, alpha- L homeolog): implicated via orthology, IEA based on NAGA (Hsa)
- naga.S (N-acetylgalactosaminidase, alpha- S homeolog): implicated via orthology, IEA based on NAGA (Hsa)
- pla2g6.L (phospholipase A2 group VI L homeolog): implicated via orthology, IEA based on PLA2G6 (Hsa)
- pla2g6.S (phospholipase A2 group VI S homeolog): implicated via orthology, IEA based on PLA2G6 (Hsa)

Further genes annotated to more specific terms (18):
- c4h19orf12.S (chromosome 4 C19orf12 homolog S homeolog)
- coasy.L (Coenzyme A synthase L homeolog)
- crat.L (carnitine O-acetyltransferase b L homeolog)
- crat.S (carnitine O-acetyltransferase b L homeolog)
- crata.L (carnitine O-acetyltransferase a L homeolog)
- folr1.L (folate receptor alpha L homeolog)
- fth1.L (ferritin, heavy polypeptide 1, gene 1 L homeolog)
- fth1.S (ferritin, heavy polypeptide 1, gene 1 S homeolog)
- pank2.L (pantothenate kinase 2 L homeolog)
- reps1.L (RALBP1 associated Eps domain containing 1 L homeolog)
- snca.L (synuclein alpha L homeolog)
- snca.S (synuclein alpha S homeolog)
- sncb.L (synuclein beta L homeolog)
- sncb.S (synuclein beta S homeolog)
- sncg.L (synuclein gamma L homeolog)
- sncg.S (synuclein gamma S homeolog)
- tango2.L (transport and golgi organization 2 homolog L homeolog)
- wdr45.S (WD repeat domain 45 S homeolog)
